activin receptor activity, type II
Macaca mulatta, Gene Ontology annotations

Combining with activin to initiate a change in cell activity; upon ligand binding, binds to and catalyses the phosphorylation of a type I activin receptor.

Identifier: GO:0016362
Synonyms: type II activin receptor activity
Parent terms: is a activin receptor activity
Aspect: molecular function
Evidence codes: IEA electronic annotation

Genes annotated directly (3):
- ACVR2A (activin A receptor type 2A): enables, IEA
- ACVR2B (activin A receptor type 2B): enables, IEA
- BMPR2 (bone morphogenetic protein receptor type 2): enables, IEA
